# PMC7299312-pgen.1008601.s017.xlsx-Endo IV DM DE association-Unnamed 4 DMPK

Organism: Homo sapiens
Source: Enrichr library Rummagene kinases
Set type: gene sets mined from supplementary tables of open-access papers
Resource: https://rummagene.com/

Genes (41):
- ANK1 (ankyrin 1)
- ASAP1 (ArfGAP with SH3 domain, ankyrin repeat and PH domain 1)
- C2CD5 (C2 calcium dependent domain containing 5)
- CC2D2B (coiled-coil and C2 domain containing 2B)
- CD84 (CD84 molecule)
- CHL1 (cell adhesion molecule L1 like)
- CNTN1 (contactin 1)
- COL15A1 (collagen type XV alpha 1 chain)
- CORIN (corin, serine peptidase)
- DNAAF5 (dynein axonemal assembly factor 5)
- DNAJA3 (DnaJ heat shock protein family (Hsp40) member A3)
- EHBP1 (EH domain binding protein 1)
- EHMT1 (euchromatic histone lysine methyltransferase 1)
- EZH2 (enhancer of zeste 2 polycomb repressive complex 2 subunit)
- FGFR1 (fibroblast growth factor receptor 1)
- GRIK2 (glutamate ionotropic receptor kainate type subunit 2)
- INPP5F (inositol polyphosphate-5-phosphatase F)
- JAKMIP3 (Janus kinase and microtubule interacting protein 3)
- KANSL1L (KAT8 regulatory NSL complex subunit 1 like)
- KCNA5 (potassium voltage-gated channel subfamily A member 5)
- KRT5 (keratin 5)
- LDHD (lactate dehydrogenase D)
- MAP3K14 (mitogen-activated protein kinase kinase kinase 14)
- MCM10 (minichromosome maintenance 10 replication initiation factor)
- MINDY2 (MINDY lysine 48 deubiquitinase 2)
- MORF4L1 (mortality factor 4 like 1)
- NLRP9 (NLR family pyrin domain containing 9)
- PALM2AKAP2 (PALM2 and AKAP2 fusion)
- PCDHGA3 (protocadherin gamma subfamily A, 3)
- PTPRK (protein tyrosine phosphatase receptor type K)
- RB1 (RB transcriptional corepressor 1)
- RFX6 (regulatory factor X6)
- SNX9 (sorting nexin 9)
- SRSF8 (serine and arginine rich splicing factor 8)
- STK39 (serine/threonine kinase 39)
- SUMF1 (sulfatase modifying factor 1)
- TM9SF4 (transmembrane 9 superfamily member 4)
- USH2A (usherin)
- USP42 (ubiquitin specific peptidase 42)
- WDR72 (WD repeat domain 72)
- ZEB1 (zinc finger E-box binding homeobox 1)

Study: PMC7299312
